# PMC4496176-oncotarget-06-8687-s002.xls-breast up-regulated-Unnamed 5

Organism: Homo sapiens
Source: Enrichr library Rummagene signatures
Set type: gene sets mined from supplementary tables of open-access papers
Resource: https://rummagene.com/

Labelled up (59):
FMO2 UGT2B4 AOX1 CYP2A7 CYP1A2 GSTP1 CYP2C9 ADH7 CYP2D7 GSTT2B GSTA2 MAOB GSTO1 GSTT1 GSTA3 ADH1C UGT2B15 MGST3 ADH4 GSTM2 UGT2B17 UGT2A3 ADH1A GSTM5 UGT2B7
GSTA5 FMO1 CYP2C19 ALDH3B1 ALDH1A3 ADH5 CYP2D6 GSTK1 FMO5 UGT2B10 MGST1 GSTM3 CYP2E1 GSTZ1 ALDH3A1 MAOA MGST2 CYP3A43 UGT2B28 GSTM4 CYP3A5 CYP2A13 GSTA1 ALDH3B2 CYP2B6
FMO3 FMO4 CYP2C18 CYP2A6 GSTM1 GSTT2 GSTO2 ADH1B UGT2B11

Study: PMC4496176
